Set: cytoplasmic mrna processing body
Species: Homo sapiens
Database: Harmonizome dataset COMPARTMENTS Text-mining Protein Localization Evidence Scores
Description: A focus in the cytoplasm where mRNAs may become inactivated by decapping or some other mechanism. mRNA processing and binding proteins are localized to these foci. (Gene Ontology, GO_0000932)
Set type: cellular component
Association: protein-cellular component associations from automated text-mining of biomedical literature
Measurement: association by text-mining

Genes (240):
DDX6, DCP1A, DCP2, AGO2, LSM14A, EDC3, LSM1, XRN1, TRIM5, AGO1, EIF4E, TNRC6B, EDC4, PATL1, TSPO, PABPC1, UPF1, TIA1, HEXA, DDX19B, TNRC6A, BTBD2, LSM14B, ZNF318, EIF4G1,
G3BP1, BTBD1, ATXN2, MOV10, APOBEC3G, SMG6, ELAVL1, TDRD9, DICER1, MEX3B, CNOT6L, EIF4E1B, SAMD4A, PNRC2, TNRC6C, LSM6, CPEB1, TDRD1, LSM2, DCP1B, STAU1, PIWIL1, CNOT1, TRIM71, DIS3L2,
DIS3L, NANOS2, TRIM65, BRF1, HEXB, LSM4, PIWIL4, MEX3D, CASC3, NAA38, SMG5, SNRNP200, GEMIN5, CAPRIN1, ATXN2L, G3BP2, PARN, EIF4ENIF1, YTHDF2, PAN2, SMG1, CNOT6, TIAL1, ZAR1L, TRIM21,
DCPS, DDX47, IFI44L, CARHSP1, PCBP2, EIF4A3, CELF1, YBX1, TPRKB, EIF2S1, CDA, NGDN, SRSF3, PRR5L, LSM12, HNRNPK, ERMAP, CNOT7, EIF3E, LSM3, MEX3C, EIF2AK4, EIF4E2, DND1, TBC1D24,
LARP1, DEF6, NANOS3, HNRNPA1, SUPV3L1, FUS, DGCR8, CUTA, WDFY1, FHL1, TSKS, TDRD6, CIRBP, VCX3A, INCA1, ZNF692, RASA1, CBS, ARHGAP8, PUM1, CNOT3, RPL28, SH3GL3, PRMT1, KHSRP,
CNOT8, IGF2BP3, MAGOHB, MAGOH, HNRNPC, MVK, APOBEC3F, CNTN4, SMN2, MYOT, ZBP1, GOLGB1, UPF3B, PSMC2, AHRR, SRP19, NSUN2, DPPA4, LIMD1, MIF4GD, PRMT2, SMN1, SAE1, PIWIL2, BBOX1,
ZC3HAV1, DHX36, MAEL, SH3BP5, IPO8, PDE1C, HNRNPDL, MIR25, ZC3H12D, CERKL, PUM2, ZAR1, YBX2, GLB1, MIR222, TDRD7, SH2D3C, YIPF7, ARPC5, CPSF3, QPRT, DAZAP2, RBM8A, CGN, CPSF1,
CCT3, MIR10B, WDR62, SPRED1, LDLRAD4, TARDBP, CCT6A, HSPA4, KRAS, DPPA2, DDX17, XPO1, RRM2, CCNF, STK38, PRMT5, CPSF2, HNRNPA3, KLC3, HSP90AA1, TENT2, LAMP2, DDX56, CSTF3, LHCGR,
RRM1, RBFOX1, UBE2D2, EIF3CL, EIF3F, PITX3, APOBEC2, WDR77, RPS20, PSMC3, DHPS, EIF3C, CNOT2, ACP3, ZFP36, SYNCRIP, WTIP, SEC31A, CUL4B, ALK, VCP, DDX4, PLIN4, TTN, PDE5A,
TAF15, ATP2C1, MYO5C, DLK1, HPS4, TRIM32, PRKN, RPL9, NHLRC1, RAE1, DROSHA, UPF2, IFIH1, RPS3, POMP
